Organism: Rattus norvegicus
Source: Gene Ontology annotations
Aspect: molecular function
Evidence codes: IEA electronic annotation; ISO sequence orthology

Genes annotated directly (1):
- Lrat (lecithin retinol acyltransferase): enables, IEA; ISO

Further genes annotated to more specific terms (4):
Cpt1a, Cpt1b, Cpt1c, Cpt2

GO term: O-palmitoyltransferase activity
Catalysis of the transfer of a palmitoyl group to an oxygen atom on the acceptor molecule.
Identifier: GO:0016416
Parent terms: is a palmitoyltransferase activity
Child terms with annotated genes: carnitine O-palmitoyltransferase activity (4)
